Organism: Macaca mulatta
Source: Gene Ontology annotations
Aspect: biological process
Evidence codes: IBA biological aspect of ancestor; IEA electronic annotation

Genes annotated directly (1):
- CYLD (CYLD lysine 63 deubiquitinase): involved in, IBA; IEA

Genes annotated directly: involved in, IEA (5):
- DAPK2 (death associated protein kinase 2)
- PTPMT1 (protein tyrosine phosphatase mitochondrial 1)
- PYCARD (PYD and CARD domain containing)
- STYXL1 (serine/threonine/tyrosine interacting like 1)
- TP53 (tumor protein p53)

Further genes annotated to more specific terms (103):
- ACKR3 (atypical chemokine receptor 3)
- AK6 (adenylate kinase 6)
- AKT1 (AKT serine/threonine kinase 1)
- ATAD5 (ATPase family AAA domain containing 5)
- ATF4 (activating transcription factor 4)
- BAG5 (BAG cochaperone 5)
- BAX (BCL2 associated X, apoptosis regulator)
- BCAP31 (B cell receptor associated protein 31)
- BCL2 (BCL2 apoptosis regulator)
- BCL2L1 (BCL2 like 1)
- BCL2L12 (BCL2 like 12)
- BCLAF1 (BCL2 associated transcription factor 1)
- BECN1 (beclin 1)
- BID (BH3 interacting domain death agonist)
- BOK (BCL2 family apoptosis regulator BOK)
- CCAR2 (cell cycle and apoptosis regulator 2)
- CD44 (CD44 molecule)
- CD74 (CD74 molecule)
- CDKN2D (cyclin dependent kinase inhibitor 2D)
- CLU (clusterin)
- CREB3 (cAMP responsive element binding protein 3)
- CTNNB1 (catenin beta 1)
- DDIAS (DNA damage induced apoptosis suppressor)
- DDIT3 (DNA damage inducible transcript 3)
- DDX3X (DEAD-box helicase 3 X-linked)
- DNAJA1 (DnaJ heat shock protein family (Hsp40) member A1)
- EIF2AK3 (eukaryotic translation initiation factor 2 alpha kinase 3)
- EPO (erythropoietin)
- ERP29 (endoplasmic reticulum protein 29)
- FBXW7 (F-box and WD repeat domain containing 7)
- FIS1 (fission, mitochondrial 1)
- G2E3 (G2/M-phase specific E3 ubiquitin protein ligase)
- GSDME (gasdermin E)
- HERPUD1 (homocysteine inducible ER protein with ubiquitin like domain 1)
- HIF1A (hypoxia inducible factor 1 subunit alpha)
- HSPB1 (heat shock protein family B (small) member 1)
- HYOU1 (hypoxia up-regulated 1)
- IL10 (interleukin 10)
- KDM1A (lysine demethylase 1A)
- LCK (LCK proto-oncogene, Src family tyrosine kinase)
- LRRK2 (leucine rich repeat kinase 2)
- MAPK7 (mitogen-activated protein kinase 7)
- MARCHF7 (membrane associated ring-CH-type finger 7)
- MCL1 (MCL1 apoptosis regulator, BCL2 family member)
- MDM2 (MDM2 proto-oncogene)
- MDM4 (MDM4 regulator of p53)
- MMP9 (matrix metallopeptidase 9)
- MSX1 (msh homeobox 1)
- MYC (MYC proto-oncogene, bHLH transcription factor)
- NACC2 (NACC family member 2)
- NCK1 (NCK adaptor protein 1)
- NCK2 (NCK adaptor protein 2)
- NFE2L2 (NFE2 like bZIP transcription factor 2)
- NHERF1 (NHERF family PDZ scaffold protein 1)
- NKX3-1 (NK3 homeobox 1)
- NME5 (NME/NM23 family member 5)
- NOC2L (NOC2 like nucleolar associated transcriptional repressor)
- NOL3 (nucleolar protein 3)
- NONO (non-POU domain containing octamer binding)
- OPA1 (OPA1 mitochondrial dynamin like GTPase)
- P4HB (prolyl 4-hydroxylase subunit beta)
- PARK7 (Parkinsonism associated deglycase)
- PARL (presenilin associated rhomboid like)
- PINK1 (PTEN induced kinase 1)
- PLAUR (plasminogen activator, urokinase receptor)
- PPEF1 (protein phosphatase with EF-hand domain 1)
- PPIA (peptidylprolyl isomerase A)
- PPIF (peptidylprolyl isomerase F)
- PRKN (parkin RBR E3 ubiquitin protein ligase)
- PTGS2 (prostaglandin-endoperoxide synthase 2)
- PTPN1 (protein tyrosine phosphatase non-receptor type 1)
- PYCR1 (pyrroline-5-carboxylate reductase 1)
- RACK1 (receptor for activated C kinase 1)
- RNF183 (ring finger protein 183)
- RPL26 (ribosomal protein L26)
- RPS3 (ribosomal protein S3)
- S100A8 (S100 calcium binding protein A8)
- S100A9 (S100 calcium binding protein A9)
- SFPQ (splicing factor proline and glutamine rich)
- SIAH1 (siah E3 ubiquitin protein ligase 1)
- SIRT1 (sirtuin 1)
- SNAI1 (snail family transcriptional repressor 1)
- SNAI2 (snail family transcriptional repressor 2)
- SOD1 (superoxide dismutase 1)
- SOD2 (superoxide dismutase 2)
- SRC (SRC proto-oncogene, non-receptor tyrosine kinase)
- SYVN1 (synoviolin 1)
- TAF9 (TATA-box binding protein associated factor 9)
- TAF9B (TATA-box binding protein associated factor 9b)
- TMBIM6 (transmembrane BAX inhibitor motif containing 6)
- TMEM161A (transmembrane protein 161A)
- TP53BP1 (tumor protein p53 binding protein 1)
- TREM2 (triggering receptor expressed on myeloid cells 2)
- TRIAP1 (TP53 regulated inhibitor of apoptosis 1)
- TRIM32 (tripartite motif containing 32)
- UBQLN1 (ubiquilin 1)
- URI1 (URI1 prefoldin like chaperone)
- VNN1 (vanin 1)
- WFS1 (wolframin ER transmembrane glycoprotein)
- WNT1 (Wnt family member 1)
- XBP1 (X-box binding protein 1)
- YBX3 (Y-box binding protein 3)
- ZNF385A (zinc finger protein 385A)

GO term: regulation of intrinsic apoptotic signaling pathway
Any process that modulates the frequency, rate or extent of intrinsic apoptotic signaling pathway.
Identifier: GO:2001242
Synonyms: regulation of intrinsic apoptotic pathway; regulation of intrinsic apoptotic signalling pathway; regulation of mitochondrial-mediated apoptotic pathway
Parent terms: is a regulation of intracellular signal transduction; is a regulation of apoptotic signaling pathway
Regulates: regulates intrinsic apoptotic signaling pathway
Child terms with annotated genes: regulation of oxidative stress-induced intrinsic apoptotic signaling pathway (29); regulation of intrinsic apoptotic signaling pathway in response to osmotic stress (3); regulation of intrinsic apoptotic signaling pathway in response to DNA damage (25); regulation of endoplasmic reticulum stress-induced intrinsic apoptotic signaling pathway (21); regulation of intrinsic apoptotic signaling pathway by p53 class mediator (20); regulation of hypoxia-induced intrinsic apoptotic signaling pathway (3); regulation of nitrosative stress-induced intrinsic apoptotic signaling pathway (2); negative regulation of intrinsic apoptotic signaling pathway (69); positive regulation of intrinsic apoptotic signaling pathway (32)
